Nkx2-5
Homo sapiens, Harmonizome dataset MotifMap Predicted Transcription Factor Targets

NK2 homeobox 5. This gene encodes a homeobox-containing transcription factor. This transcription factor functions in heart formation and development. Mutations in this gene cause atrial septal defect with atrioventricular conduction defect, and also tetralogy of Fallot, which are both heart malformation diseases. Mutations in this gene can also cause congenital hypothyroidism non-goitrous type 5, a non-autoimmune condition. Alternative splicing results in multiple transcript variants. [provided by RefSeq, Oct 2009] (NCBI Entrez Gene Database, 1482)

Set type: transcription factor
Association: target gene-transcription factor associations predicted using known transcription factor binding site motifs
Measurement: association by computational motif search

Genes (4):
AFF2, GPHA2, CASZ1, SHROOM3
